# PMC12079334-ADVS-12-2501734-s002.pdf-188-ENSG00000188868_ZNF563

Organism: Homo sapiens
Source: Harmonizome dataset Rummagene Transcription Factor Associations 2026
Set type: transcription factor
Association: gene-transcription factor associations from automated text-mining of biomedical literature
Measurement: association by text-mining

Genes (63):
- DCAF15 (DDB1 and CUL4 associated factor 15)
- MISP3 (MISP family member 3)
- NDUFB7 (NADH:ubiquinone oxidoreductase subunit B7)
- ZNF490 (zinc finger protein 490)
- PKN1 (protein kinase N1)
- ZNF443 (zinc finger protein 443)
- ADGRE2 (adhesion G protein-coupled receptor E2)
- RTBDN (retbindin)
- GCDH (glutaryl-CoA dehydrogenase)
- WDR83 (WD repeat domain 83)
- WDR83OS (WD repeat domain 83 opposite strand)
- AKAP8L (A-kinase anchoring protein 8 like)
- RAD23A (RAD23 nucleotide excision repair protein A)
- PALM3 (paralemmin 3)
- TRIR (telomerase RNA component interacting RNase)
- NFIX (nuclear factor I X)
- TPM4 (tropomyosin 4)
- GIPC1 (GIPC PDZ domain containing family member 1)
- MAST1 (microtubule associated serine/threonine kinase 1)
- IER2 (immediate early response 2)
- ZNF791 (zinc finger protein 791)
- C19orf53 (chromosome 19 open reading frame 53)
- PRKACA (protein kinase cAMP-activated catalytic subunit alpha)
- GADD45GIP1 (GADD45G interacting protein 1)
- RFX1 (regulatory factor X1)
- TNPO2 (transportin 2)
- RNASEH2A (ribonuclease H2 subunit A)
- GET3 (guided entry of tail-anchored proteins factor 3, ATPase)
- AKAP8 (A-kinase anchoring protein 8)
- DDX39A (DExD-box helicase 39A)
- SAMD1 (sterile alpha motif domain containing 1)
- HACL2 (2-hydroxyacyl-CoA lyase 2)
- ASF1B (anti-silencing function 1B histone chaperone)
- ZNF442 (zinc finger protein 442)
- ZSWIM4 (zinc finger SWIM-type containing 4)
- PRDX2 (peroxiredoxin 2)
- IL27RA (interleukin 27 receptor subunit alpha)
- STX10 (syntaxin 10)
- FBXW9 (F-box and WD repeat domain containing 9)
- DHPS (deoxyhypusine synthase)
- ADGRE5 (adhesion G protein-coupled receptor E5)
- SYDE1 (synapse defective Rho GTPase activating protein 1)
- DNAJB1 (DnaJ heat shock protein family (Hsp40) member B1)
- ADGRL1 (adhesion G protein-coupled receptor L1)
- JUNB (JunB proto-oncogene, AP-1 transcription factor subunit)
- BRME1 (break repair meiotic recombinase recruitment factor 1)
- PTGER1 (prostaglandin E receptor 1)
- ZNF333 (zinc finger protein 333)
- TECR (trans-2,3-enoyl-CoA reductase)
- DNASE2 (deoxyribonuclease 2, lysosomal)
- LYL1 (LYL1 basic helix-loop-helix family member)
- TRMT1 (tRNA methyltransferase 1)
- YJU2B (YJU2 splicing factor homolog B)
- FARSA (phenylalanyl-tRNA synthetase subunit alpha)
- ZNF799 (zinc finger protein 799)
- MAN2B1 (mannosidase alpha class 2B member 1)
- HOOK2 (hook microtubule tethering protein 2)
- CC2D1A (coiled-coil and C2 domain containing 1A)
- BRD4 (bromodomain containing 4)
- NACC1 (nucleus accumbens associated 1)
- MRI1 (methylthioribose-1-phosphate isomerase 1)
- CALR (calreticulin)
- WIZ (WIZ zinc finger)

Study: PMC12079334
